Organism: Mus musculus
Source: miEAA, GO Annotations indirect mature

microRNAs (92):
mmu-let-7b-5p mmu-miR-10a-5p mmu-miR-10b-5p mmu-miR-1192 mmu-miR-1195 mmu-miR-1199-5p mmu-miR-124-3p mmu-miR-125a-5p mmu-miR-128-3p mmu-miR-129-5p mmu-miR-132-3p mmu-miR-136-5p mmu-miR-142a-3p mmu-miR-144-3p mmu-miR-146a-3p mmu-miR-146a-5p mmu-miR-146b-5p mmu-miR-149-5p mmu-miR-15a-5p mmu-miR-17-5p mmu-miR-181a-5p mmu-miR-181b-1-3p mmu-miR-1896 mmu-miR-190a-5p mmu-miR-194-5p
mmu-miR-1952 mmu-miR-19b-3p mmu-miR-200b-3p mmu-miR-200c-3p mmu-miR-203-3p mmu-miR-212-3p mmu-miR-224-5p mmu-miR-24-3p mmu-miR-26a-5p mmu-miR-297a-5p mmu-miR-298-5p mmu-miR-29a-3p mmu-miR-29b-3p mmu-miR-29c-3p mmu-miR-301b-3p mmu-miR-3066-5p mmu-miR-3082-5p mmu-miR-3089-5p mmu-miR-3097-3p mmu-miR-324-3p mmu-miR-325-3p mmu-miR-329-3p mmu-miR-335-3p mmu-miR-339-5p mmu-miR-340-5p
mmu-miR-3473c mmu-miR-3473d mmu-miR-34b-5p mmu-miR-3552 mmu-miR-362-3p mmu-miR-363-5p mmu-miR-376c-3p mmu-miR-425-5p mmu-miR-429-3p mmu-miR-431-5p mmu-miR-450b-5p mmu-miR-453 mmu-miR-466b-3p mmu-miR-466c-3p mmu-miR-466f-3p mmu-miR-466g mmu-miR-466i-3p mmu-miR-466l-3p mmu-miR-466p-3p mmu-miR-466q mmu-miR-467f mmu-miR-495-3p mmu-miR-509-5p mmu-miR-5129-5p mmu-miR-5135
mmu-miR-541-5p mmu-miR-544-5p mmu-miR-665-3p mmu-miR-669c-3p mmu-miR-669e-5p mmu-miR-669n mmu-miR-674-5p mmu-miR-686 mmu-miR-694 mmu-miR-706 mmu-miR-709 mmu-miR-717 mmu-miR-758-3p mmu-miR-7b-5p mmu-miR-804 mmu-miR-876-5p mmu-miR-9-5p

microRNA set: lipid droplet (GO:0005811)
